Disease: muscular dystrophy
Species: Rattus norvegicus
Database: Rat Genome Database disease ontology annotations
Description: A myopathy is characterized by progressive skeletal muscle weakness degeneration.
Identifier: DOID:9884
Synonyms: muscular dystrophies; myodystrophica; myodystrophies; myodystrophy
Parent terms: is a myopathy
Child terms with annotated genes: congenital muscular dystrophy (52); oculopharyngodistal myopathy (3); autosomal recessive distal hereditary motor neuronopathy 7 (1); oculopharyngeal muscular dystrophy (5); distal myopathy (53); glycogen storage disease VII (2); Duchenne muscular dystrophy (18); limb-girdle muscular dystrophy (97); Emery-Dreifuss muscular dystrophy (22); facioscapulohumeral muscular dystrophy (24); myotonic disease (12); Muscular Dystrophy, Animal (4); Scapulohumeroperoneal Myopathy (1); Myopathy with Abnormal Lipid Metabolism (2); Vacuolar Neuromyopathy (2); MUSCULAR DYSTROPHY, CONGENITAL HEARING LOSS, AND OVARIAN INSUFFICIENCY SYNDROME (1); Becker muscular dystrophy (1)
Evidence codes: IEP expression pattern; IMP mutant phenotype; ISO sequence orthology; ISS sequence or structural similarity

Genes annotated directly (66):
- Abcc9 (ATP binding cassette subfamily C member 9): ISO from ClinVar PMID:22608503
- Ache (acetylcholinesterase): ISO from CTD PMID:22906800
- Acta1 (actin, alpha 1, skeletal muscle): ISO from ClinVar PMID:10508519
- Adgrg1 (adhesion G protein-coupled receptor G1): ISO from ClinVar PMID:15044805
- Adss1 (adenylosuccinate synthase 1): ISO from ClinVar PMID:25741868
- Atp7a (ATPase copper transporting alpha): ISO from ClinVar PMID:14635105
- Bche (butyrylcholinesterase): ISO from CTD PMID:22906800
- Capn3 (calpain 3): ISO from ClinVar PMID:15733273 | susceptibility, ISO PMID:9150160
- Cav3 (caveolin 3): susceptibility, ISO PMID:9537420
- Ccdc174 (coiled-coil domain containing 174): ISO from ClinVar PMID:25741868
- Chkb (choline kinase beta): ISO PMID:21665002; ISO PMID:21750112
- Col6a1 (collagen type VI alpha 1 chain): ISO from CTD PMID:20716577
- Col6a2 (collagen type VI alpha 2 chain): ISO from ClinVar PMID:17886299
- Col6a3 (collagen type VI alpha 3 chain): susceptibility, ISO PMID:9536084
- Crppa (CDP-L-ribitol pyrophosphorylase A): ISO from ClinVar PMID:25741868
- Dag1 (dystroglycan 1): ISO PMID:11381262
- Dmd (dystrophin): IMP PMID:41502415; ISO from ClinVar PMID:10465346; ISO from CTD PMID:10797403
- Dmd<em1Gene>: IMP PMID:41502415
- Dync2i1 (dynein 2 intermediate chain 1): ISO from ClinVar PMID:25741868
- Dysf (dysferlin): ISO from ClinVar PMID:17994539; ISO PMID:9731526
- Fa2h (fatty acid 2-hydroxylase): ISO from ClinVar PMID:15337768
- Fbn1 (fibrillin 1): ISO from ClinVar PMID:25741868
- Fgf10 (fibroblast growth factor 10): ISO from ClinVar PMID:25741868
- Fkrp (fukutin related protein): ISO PMID:11592034; ISO from CTD PMID:29571322; ISS from MouseDO
- Fktn (fukutin): ISO PMID:10852541; ISO from CTD PMID:16531417; ISO PMID:19179078; 3 more
- Fus (Fus RNA binding protein): ISO from ClinVar PMID:19251627
- Gaa (alpha glucosidase): ISO from ClinVar
- Gmppb (GDP-mannose pyrophosphorylase B): ISO from ClinVar PMID:23768512
- Hdac4 (histone deacetylase 4): ISO from ClinVar PMID:25741868
- Lama2 (laminin subunit alpha 2): ISO from ClinVar PMID:12601554; ISO from CTD PMID:18074402 | susceptibility, ISO PMID:7550355
- Lama5 (laminin subunit alpha 5): ISO from ClinVar PMID:25741868
- Large1 (LARGE xylosyl- and glucuronyltransferase 1): ISO PMID:11381262; ISO from ClinVar PMID:25741868
- Lmbrd2 (LMBR1 domain containing 2): ISO from ClinVar PMID:25741868
- Lmna (lamin A/C): ISO from ClinVar PMID:10080180
- Mecp2 (methyl CpG binding protein 2): ISO from ClinVar PMID:25741868
- Msto1 (misato mitochondrial distribution and morphology regulator 1): ISO from ClinVar PMID:25741868
- Myh8 (myosin heavy chain 8): ISO PMID:3513005
- Myot (myotilin): ISO PMID:10958653
- Neb (nebulin): ISO from ClinVar PMID:25741868
- Nf1 (neurofibromin 1): ISO from ClinVar PMID:10712197
- Pmm2 (phosphomannomutase 2): ISO from ClinVar PMID:10386614
- Polg (DNA polymerase gamma, catalytic subunit): ISO from ClinVar PMID:11555352
- Pomgnt1 (protein O-linked mannose N-acetylglucosaminyltransferase 1 (beta 1,2-)): ISO PMID:17030669
- Pomt1 (protein-O-mannosyltransferase 1): ISO PMID:16575835
- Pomt2 (protein-O-mannosyltransferase 2): ISO from ClinVar PMID:15894594; ISO PMID:17634419
- Prima1 (proline rich membrane anchor 1): ISO from CTD PMID:22906800
- Psmb4 (proteasome 20S subunit beta 4): ISO from ClinVar PMID:25741868
- Pten (phosphatase and tensin homolog): treatment, ISO PMID:24789910
- Pyroxd1 (pyridine nucleotide-disulphide oxidoreductase domain 1): ISO from ClinVar PMID:25741868
- Ryr1 (ryanodine receptor 1): ISO from ClinVar PMID:17033962
- Samd9 (sterile alpha motif domain containing 9): ISO from ClinVar PMID:25741868
- Selenon (selenoprotein N): ISO from ClinVar PMID:16199547; ISO from CTD PMID:17123513
- Sgca (sarcoglycan, alpha): ISO from ClinVar PMID:12566530; ISO PMID:8069911; ISO PMID:9192266; 1 more
- Sgcb (sarcoglycan, beta): ISO PMID:9631401
- Sgcd (sarcoglycan, delta): ISO from ClinVar PMID:25741868; ISO PMID:8841194
- Smchd1 (structural maintenance of chromosomes flexible hinge domain containing 1): ISO from ClinVar
- Syne1 (spectrin repeat containing nuclear envelope protein 1): ISO PMID:25091525
- Tnf (tumor necrosis factor): ISO PMID:10235436
- Tp63 (tumor protein p63): ISO from ClinVar PMID:25741868
- Trappc11 (trafficking protein particle complex subunit 11): ISO from ClinVar PMID:23830518
- Trim32 (tripartite motif-containing 32): susceptibility, ISO PMID:11822024
- Trim63 (tripartite motif containing 63): IEP PMID:24710205; IMP PMID:24710205
- Trim63<em1(hiLuc)>: IMP PMID:24710205
- Ttn (titin): ISO from ClinVar PMID:24033266
- Xk (X-linked Kx blood group antigen, Kell and VPS13A binding protein): ISO from ClinVar PMID:25741868
- Zfp592 (zinc finger protein 592): ISO from ClinVar PMID:25741868

Further genes annotated to more specific terms (199):
Aadac Acan Actn2 Adcy5 Akap6 Ano5 Anxa11 Ap4m1 Aqp4 Arhgap4 Asah1 Astn2 Atl1 Atm Avpr2 Axin2 B3galnt2 B4gat1 Bet1 Bicd2 Cacna1s Cacnb1 Ccl2 Cd4 Cdkn1a
Celsr1 Cftr Chchd10 Clasp1 Clcn1 Cnbp Cntnap1 Coasy Col12a1 Col3a1 Col4a1 Col4a2 Col7a1 Ctss Dcn Ddx3x Des Dmd<em1Ang> Dmd<em1Kykn> Dmpk Dnajb4 Dnajb6 Dnase1l1 Dnm2 Dnmt1
Dnmt3b Dok7 Dpm3 Dsc2 Dsp Dux4 Dync1h1 Egf Elac2 Eln Emd Eng Fars2 Fat1 Fbn2 Fhl1 Fkbp14 Flad1 Flna Flnc Foxred1 Frg1 Frmd1 Gan Gdi1
Ggps1 Gipc1 Gjb1 Gne Gosr2 Gstt2 Gtpbp1 Gys1 Hars1 Hcfc1 Hif1a Hmgcr Hmgcs1 Hmgn2 Hnrnpa1 Hnrnpa2b1 Hnrnpdl Hspa1a Hspa4 Idh3g Inpp5k Itga7 Jag2 Kif1a Kif1b
L1cam Lama1 Lama4 Ldb3 Lims2 Lrif1 Lrp12 Lum Lztr1 Matr3 Mbnl1 Mfn2 Mir208b Mme Mmp9 Msh6 Mtap Mtor Musk Myh6 Myh7 Ndufa9 Nefl Nkx2-5 Nog
Nos1 Notch1 Nudt2 Pabpn1 Palld Parp10 Pde1c Pfkm Pip5k1c Pitx2 Pla2g6 Plec Plin4 Pmp22 Pms2 Pnkp Poglut1 Pomgnt2 Pomk Popdc1 Popdc3 Postn Ppargc1a Pura Rbfox2
Rilpl1 Rrm2b Rtn2 Rxylt1 Scn11a Scn4a Sftpc Sgcg Sh3bp4 Sh3tc2 Slc25a4 Slc26a4 Slc35d1 Slc9a6 Smn1 Smpx Snupn Sqstm1 Srpk3 Stau1 Stx1b Stxbp1 Sun1 Sun2 Syne2
Tcap Tcof1 Tgfb1 Tia1 Timp2 Tk2 Tmem43 Tnni3 Tnpo3 Tnxb Tor1aip1 Tp53 Trip4 Trpv4 Tspan1 Tymp Usp9x Utrn Vcp Vdr Vps13d Vwa1 Ypel3 Zmpste24
